Organism: Homo sapiens
Source: Enrichr library Rummagene transcription factors
Set type: gene sets mined from supplementary tables of open-access papers
Resource: https://rummagene.com/

Genes (511):
HDAC5, FLNA, MITF, GOLGA3, PCM1, AAMP, IFT74, MGA, PHF12, MAP7D1, PSMD11, RBM11, GMPPA, RRBP1, IRS2, KMT2D, NBR1, DCP1A, KNTC1, MANF, R3HCC1L, ZEB2, ERC1, SASS6, CHD9,
ZBTB9, BIRC6, IARS2, RPS15A, RUFY1, USO1, QSER1, ATP5F1C, STRN3, ATP2A2, AP2B1, DENND4C, TTC27, NEFM, IPO8, GEMIN4, CRTC3, MYBL2, FOXM1, CHD7, HDHD5, LMAN1, RABGAP1, E2F3, PSMC4,
YY1AP1, POM121B, OFD1, PC, CARM1, CDK5RAP2, TFCP2, NAV1, ATF3, TNRC6A, LIN9, AHNAK, NPAT, RB1CC1, CHD8, PJA2, MECOM, NUP107, MYH10, GCC2, BAP1, ZNF318, TSHZ3, HMG20B, SFMBT1,
BORCS6, CEP131, DOCK7, NFIA, AIMP2, ZNF507, CIC, TIMM50, IRS4, AGGF1, ELP6, STAU2, YTHDF1, GABPB1, CHEK1, RREB1, TET2, ICE1, IARS1, SLX4, CENPF, ZBTB1, TNIP1, NFKB1, AKAP9,
ANAPC1, DCP1B, RPL38, ZFHX4, NDUFA10, SOX8, DSP, ANKHD1-EIF4EBP3, CRK, FAM120A, KNL1, MCM7, CAPRIN1, ATP1A1, TET1, TXNL1, NDUFS1, CCDC88A, MED20, KTN1, TANK, AKAP1, GCAT, MAT2A, TAF7,
TIMM44, KLC1, RCOR2, DIMT1, LRCH1, LONP1, UQCRC2, PEX14, SLC25A1, HUWE1, ARAF, MCCC1, ZBTB11, CTBP1, ZNF521, POM121, MRTFB, PHF21A, ZMYM2, NAMPT, DYNC1H1, XRN1, WDR41, LARS2, TTC28,
TJAP1, WDR6, DSG2, RPTOR, PIAS1, BCKDHA, SLAIN1, TOX4, RESF1, BRD4, HIVEP1, INPP5F, CTBP2, CDK4, SAMD1, AIMP1, N4BP2, MCCC2, UTRN, SHMT1, FAF2, PEX5, ZMYND8, L3MBTL2, S100PBP,
CRKL, GABPA, YTHDF2, PIGT, SLC25A13, MPHOSPH9, RANBP2, ALMS1, NCOA1, XPOT, NOL4, TUBB4B, WDR26, SALL1, ZFHX3, CLUH, CCP110, AKAP8L, GAPVD1, DDOST, L3MBTL3, NUP160, ACACA, HDAC2, TECR,
NUP62, NISCH, SLC16A1, ZBTB33, CNOT2, UBR4, TUBB4A, DCAF7, AP3M1, PRKDC, KPNB1, ZNF407, ZYX, SKA3, RBM20, EIF2B5, KDM2B, SHROOM1, ARMCX5-GPRASP2, PPM1F, COG4, HMMR, SEC16A, TASOR2, PSMD1,
TNPO1, PRR12, ZNF516, SSR4, RAF1, PLEKHA5, APPL1, ZBTB35, RPS21, SPC24, BACH1, BCR, FBRS, ZNF746, PCCB, SCAMP3, TPR, CASP8AP2, BICD2, NEK1, ANKRD52, EIF4ENIF1, HDAC1, RPS27L, KDM5A,
MTR, FLII, DNAJC2, ANKRD40, TNRC6B, ANXA7, GOLGB1, EPS15, SKIC2, APC, PASK, ARID5B, KIF14, USF1, DDX20, ACOT9, LRCH3, PYCR3, GMEB1, NUP88, TBK1, RAD51, DDHD1, KMT2B, TRIP11,
CNOT12, WWOX, COPA, JMJD1C, PRDM16, POLH, TACC3, GALK1, JUP, ZFYVE16, NUP85, ACTR2, ZNF574, TOM1L1, DVL2, BANP, MORC4, TCF7L2, TP53BP2, LIN54, ATP5F1A, GSE1, SRP19, KIF11, GOPC,
USP24, ZNF8, TRIM27, RRM2, RLF, ANKFY1, CKAP5, NUP188, ARPC1B, SNX2, HAUS6, TBC1D15, ZFPM2, CAPN2, HMG20A, ZNF687, AP2S1, WTAP, ARHGAP21, PPFIA1, SUMO1, TMUB1, KEAP1, FLNB, CLPX,
CEP192, YEATS2, PTPN13, SLC25A11, PCNT, USP38, TMF1, RPAP3, RPS11, GMEB2, ATOX1, HSF1, ABCD3, ZNF536, FYCO1, HSPA8, PMPCB, ASCC3, VPS4B, PIGK, ZCCHC8, MYT1, WDR62, TBL2, SEC31A,
SNRPD1, USP34, ZNF362, SIN3B, DNA2, OGT, DRG2, DST, DCTN2, CRTC1, NOL4L, CUL1, MAGED1, RBBP8, CREB1, PLEC, WDCP, DCAF5, PPP5C, OBI1, NUP133, NDUFS7, SPAG5, RABEP1, NUP93,
SUCLA2, CTSB, MYO1B, CEP55, TANGO6, RAD54L2, ZBED4, UBR5, DEAF1, ADD1, PPP6R1, E2F7, SYNJ1, KIF15, AMOT, MAP2K2, INO80D, MTHFD1, ZNF281, EHBP1, CHD6, CASZ1, ZNF277, ATP2B1, TTC4,
POLRMT, ACACB, BCORL1, IKBKG, KIF7, ANKHD1, CSTPP1, GOLGA5, TRAFD1, RAD50, ZBTB40, LARP4, ZNF592, RAI14, KIAA1671, BUB1, RNF40, BRCA2, ARHGEF2, DVL3, ZNF143, EXOC4, ZGRF1, TBC1D4, BCOR,
NUP205, HACD3, CEP44, GNE, TBKBP1, E2F6, FARSA, GEMIN2, CRYBG3, RPL23, SQSTM1, FAM193A, PCCA, HECTD1, AP1M1, IRAK1, DYNC2I1, CDKN2A, CIP2A, CAMK2G, CEP97, NEK9, AFG3L2, METTL13, ENTR1,
MACF1, SMC1A, VPS35, EDC4, SEC23IP, ANKRD28, TRPS1, MBIP, IPO4, ZDBF2, GPRASP2, NUP214, ZMYM6, RELA, FXR2, KIF20B, KDM1A, DIAPH3, CAD, DHX30, RCOR3, ZZZ3, ZBTB3, FAR1, ZNF217,
GON4L, GIGYF2, RFX7, ATG2B, PANK4, SP2, MTCH2, SALL2, ERAL1, BEND3, ARHGEF10, USP9X, TPGS1, TRIP13, CEP85, MYCBP2, PXN, HSDL2, DNAJC13, TRIP6, POM121C, COPB1, NUBP2, PHC3, RCOR1,
RAPGEF6, LUZP1, LRBA, DOT1L, LRRC49, NUP210, ZMYM3, ZEB1, NKX2-5, CCDC85C, BUB1B

Set: PMC8763317-MO-018-D1MO00236H-s002.xlsx-PHF21A S0 2-Gene Names PHF21A
Study: PMC8763317
